Set: Psammomatous Meningioma
Species: Homo sapiens
Database: Harmonizome dataset DisGeNET Gene-Disease Associations
Link: https://www.disgenet.org/browser/0/1/0/C0334607
Set type: disease
Association: gene-disease associations curated from genetic association studies
Measurement: genetic association by data aggregation from genome-wide association and other genetic association studies

Genes (22):
- AKT1 (AKT serine/threonine kinase 1)
- ALAD (aminolevulinate dehydratase)
- ALK (ALK receptor tyrosine kinase)
- BAP1 (BRCA1 associated deubiquitinase 1)
- BRAF (B-Raf proto-oncogene, serine/threonine kinase)
- CA2 (carbonic anhydrase 2)
- CD274 (CD274 molecule)
- CST3 (cystatin C)
- CSTB (cystatin B)
- CTSL (cathepsin L)
- EGFR (epidermal growth factor receptor)
- EHD2 (EH domain containing 2)
- HES1 (hes family bHLH transcription factor 1)
- MLLT10 (MLLT10 histone lysine methyltransferase DOT1L cofactor)
- NF2 (NF2, moesin-ezrin-radixin like (MERLIN) tumor suppressor)
- PGR (progesterone receptor)
- PTEN (phosphatase and tensin homolog)
- RET (ret proto-oncogene)
- ROS1 (ROS proto-oncogene 1, receptor tyrosine kinase)
- SMO (smoothened, frizzled class receptor)
- SPP1 (secreted phosphoprotein 1)
- TFE3 (transcription factor binding to IGHM enhancer 3)
